Disease: primary ciliary dyskinesia 32
Species: Homo sapiens
Database: Rat Genome Database disease ontology annotations
Description: A primary ciliary dyskinesia that is characterized by autosomal recessive inheritance with near absence of radial spokes, respiratory distress in term neonates, impaired mucociliary clearance, chronic respiratory infections, bronchiectasis, and infertility and has material basis in homozygous or compound heterozygous mutation in the RSPH3 gene on chromosome 6q25.
Identifier: DOID:0110603
Synonyms: CILD32; CILIARY DYSKINESIA, PRIMARY, 32, WITHOUT SITUS INVERSUS
Parent terms: is a primary ciliary dyskinesia
Evidence codes: IAGP association of genotype and phenotype

Genes annotated directly (1):
- RSPH3 (radial spoke head 3): IAGP from ClinVar; IAGP from OMIM; IAGP from ClinVar PMID:16199547; 4 more
